# NAD-dependent histone H4K16 deacetylase activity (GO:0046970)

Organism: Homo sapiens
Source: miEAA, GO Annotations indirect mature

microRNAs (2):
hsa-miR-21-5p, hsa-miR-7-5p
